LMSU_STOMACH
Homo sapiens, Harmonizome dataset CCLE Cell Line Proteomics

Stomach Adenocarcinoma cell line (Cancer Cell Line Encyclopedia)

Link: https://depmap.org/portal/cell_line/LMSU_STOMACH
Set type: cell line
Association: gene-cell line associations by differential expression of genes across cell lines
Measurement: protein expression by mass spectrometry

Genes (355):
TIMM17B, PEF1, MED18, INPP4B, POF1B, TBPL1, TTC13, TMEM131, ING5, ADCY3, MRPL10, KRI1, TCOF1, POLR1H, DNAJC14, NEMP1, SH3BP5L, TCL1A, CNST, NCSTN, ATP6V1B1, NDST1, CMBL, CRIPT, ZNF507,
YJU2, ATAD2, DNAJB9, USP33, COMMD3-BMI1, CWC15, MAN1A1, C19orf25, HBA1, AFDN, ORC5, AGAP3, MED28, NOL6, EPHB4, POLR2A, PDE4D, PNMA5, PFKFB3, B4GALT5, GPATCH11, AGO4, CDC42SE2, ZBTB33, PABPC1L,
TSR2, PPP1R12B, BRAT1, OSBPL11, GCDH, MAP3K5, NT5DC3, SYNJ2BP, KCNN4, RILPL2, STC1, ERC1, ATP13A2, TMEM102, POLG2, FAM89A, TIMMDC1, VPS18, PAFAH1B2, NDUFA5, TM7SF2, ACTN1, EEF2, ZMIZ2, B3GALT6,
UBN2, RNF2, HSPB1, FAM8A1, B3GNT3, HSP90AA1, ABCA3, DNTTIP2, PLXNB2, HNRNPAB, CAD, CRABP2, PGAM1, CDC42, FN3K, MYO10, VPS51, STIM1, OGFOD1, COL2A1, TBC1D10B, WARS2, KRT35, ID3, IKBKG,
MRPL14, CCDC82, RNF13, NARS2, CSNK1E, PDCD4, RAB3GAP1, F2R, TSPAN31, PRIM2, MRPL53, RAB9B, RSAD1, PRDX4, NCS1, MRPL30, FRMD4A, LYN, SPIN1, BIRC5, TOM1, MYDGF, WDR6, DPYSL3, ESS2,
TST, GGA1, STXBP5, ALDOA, VBP1, TIGAR, MIA3, ZFAND6, UBXN1, MBD1, DPP8, GRHL2, MTG2, OAS2, RBM7, KANSL3, ZNF574, POLR2C, PTK2, NUBP2, PPCDC, CGAS, BLZF1, DLG2, BUB1,
HMGN1, RNF114, STX18, CRIP1, MYO19, EPB41L1, MFF, FAHD1, UGP2, CT45A1, GDAP2, ANKIB1, HIRIP3, DYNC1I1, TOP1, ZMYM3, DIAPH3, NKTR, DKK3, GINS1, TCAF1, NOL4L, DHRS9, LYRM4, NABP2,
SERPINI1, MGAT5, SPTAN1, MED21, ABRAXAS2, LMAN2, ATG5, CIRBP, UNC119, SLC6A6, KHDRBS1, STN1, NOC2L, CCPG1, NEDD8-MDP1, ALDH18A1, VAMP8, CEP63, PRKCD, PARP1, OXSM, HSPG2, MOSPD1, SERPINH1, MON2,
PPFIA1, TEX30, IFRD1, LRBA, COPS7B, TPD52, BRD1, NRBP1, XPO6, TRUB1, SRSF8, RNPC3, PLD3, RPL36, EPS15L1, LRCH3, MAPKAPK3, CDC7, TUBB3, DCXR, LAMB1, NUP210, SEZ6L2, TTPAL, MUC4,
NCK2, SLC35C1, RAB20, TOR3A, MYH3, MRPL58, PPFIA3, CST6, WDR75, SBF1, RNGTT, WWP2, SFXN1, PHLDB1, SNRNP200, PAAF1, SLU7, RCC1L, MCM2, ALG5, UTP18, TMEM87A, RSRC1, HDLBP, TMEM186,
SLX9, PRPS2, SASS6, ITPR2, ERI1, ALDH2, SENP6, TICRR, MSN, DHRS11, MVD, TRIM29, HADHB, SCLY, ACD, HABP2, KRT19, TTI1, SH3BGRL3, ARHGAP5, CAAP1, ATL2, TM9SF4, APPL1, IRF2BP2,
ICOSLG, ZNF592, ERCC2, TRIP13, MSI2, DOCK1, TYMS, UGDH, POLR1F, CPSF6, PRPF38B, BYSL, SIPA1L1, GFM1, SUMO1, PELI3, NDUFAF1, COX6C, NOL8, CLSPN, GAS6, CLPTM1, PPID, TCEAL4, COX16,
SPRY4, ANO1, ENDOG, SUZ12, NOL10, CD74, RDH10, UCHL5, CAMK1D, RPL22, IPO11, COXFA4L3, MRPL27, PMM2, FAM111B, RIOK2, C5orf22, GLS, GNAI3, SCARB1, MFAP1, SNRNP70, SLC26A6, ZNF217, MYADM,
ATP2A2, ARHGAP32, POU3F3, RBM28, CDK12, CYP20A1, CABLES1, CYB5B, NHLRC3, MLH1, GEMIN2, MRPS27, SPG11, CCDC167, CAPN7, THOC2, IQSEC1, LAD1, TOPBP1, CHMP1A, GTF2H3, PROSER2, RBM26, SLC39A11, SRP14,
H2BC1, RPS27L, HARS1, EIF2B3, KEAP1
